Organism: Homo sapiens
Source: MSigDB 2026.2.Hs, Human Phenotype Ontology

Members (48):
ADA2, CHCHD10, CHMP2B, CIC, CLTC, CMPK2, DMPK, DYM, EMC10, ERF, FUS, GRN, HERC2, HIVEP2, HNRNPC, HTT, JAM2, MAPT, MYORG, NAA60, NONO, NOTCH3, NPC2, PDGFB, PDGFRB,
POLG, PRNP, PSEN1, RRP12, SLC20A2, SLC2A3, SPTBN1, SQSTM1, TACO1, TARDBP, TBK1, TBL1X, TMEM106B, TMEM163, TREM2, TREX1, TTPA, TWNK, USP7, VCP, VPS13A, XPR1, YWHAZ

Set: HP_DISORDERED_FORMAL_THOUGHT_PROCESS
Disordered formal thought process. An abnormality in the dynamic mode, rate, or form of thought processes as recognized from the flow of ideas expressed in speech. Successive thoughts and speech are easily diverted by external stimuli or internal superficial associations. Unable to maintain a constant train of thought and loose themselves in side issues, losing the thread and are unable to recover it. Superficial connections appear to drive the subject matter. [PMID:30416391, PMID:31582814]
Exact source: HP:0025769
